Organism: Homo sapiens
Source: Enrichr library Rare Diseases GeneRIF ARCHS4 Predictions
Set type: genes associated with a disease
Resource: https://www.ncbi.nlm.nih.gov/gene/about-generif

Genes (200):
POFUT2, TPM4, CREB3L1, TLN1, FSTL3, ARHGEF17, CLIC4, NCOR2, CYTH3, CHPF2, YAP1, ATRN, TAOK2, MYOF, COL1A2, RCN3, MARVELD1, ZDHHC5, ACTN4, TIMP2, LTBP3, CAPN2, APP, FLNA, SELENON,
NUCB1, AKT1, CRIM1, SNX33, MOGS, GALNT2, HEG1, COL6A2, PARVA, EXT1, MAN1B1, CDC42BPB, PDLIM7, LAMC1, VASN, TSPAN4, H6PD, LAMA4, LAMP1, MFGE8, AFAP1, KIRREL1, MRC2, RAB11FIP5, KIF1C,
PXDC1, LZTS2, C1R, DAPK3, SMTN, PLXNB2, NID2, FKBP10, PDGFRB, WDR1, CAVIN1, SCAF1, NDST1, SH3PXD2A, COL6A1, TSPAN9, NIBAN2, MYL9, CCDC80, CD81, NID1, CNOT12, SLC12A4, TAGLN, LAMB2,
INPPL1, SDF4, MMP14, P4HB, ARHGAP35, LASP1, INF2, EMILIN1, BCL9L, CEP170B, SLC39A13, PXDN, PIEZO1, IGFBP4, ADAMTS2, LAMB1, ADCY6, SLC39A7, MPRIP, SPARC, GANAB, SCARF2, PLXNA1, CDH11, ANKRD52,
DDR2, SKI, ZC3H7B, ZNF469, LTBP2, GPC1, MAP3K6, ERF, SH3BP4, CALD1, SURF4, EVC, LRP5, EFEMP2, COL4A2, ADGRA2, COL12A1, BMP1, PLOD1, TMEM184B, LMNA, EHD2, ADAMTS7, EXT2, SHC1,
FBN1, DAG1, FN1, FBLN2, JCAD, CD151, ACTN1, NFATC4, SEC61A1, CHPF, CKAP4, KANK2, COL16A1, MEGF8, MXRA8, TRAM2, PTK7, SH3PXD2B, ITGB1, CRTAP, MYH9, TEAD1, BCAR1, LRP1, SLC4A2,
COL5A1, ABL1, NFE2L1, ATN1, CTNNA1, SYDE1, CDC42EP1, PCOLCE, MMP2, COL6A3, COL1A1, TNS2, MGAT4B, NBL1, MYO1C, COL18A1, SERPINH1, EPAS1, MINK1, NTN4, RHBDF1, MAP4, GAS6, INTS1, GPR107,
TMEM63B, TTYH3, AGRN, CD248, ITGB5, MRGPRF, OSMR, DAB2IP, CALR, FLNB, FSTL1, HDLBP, SORBS3, TRIO, LOXL2, ADAM9, CTIF, COL5A2, TNS3, LOXL1, CTNND1, ECE1, COL3A1, RRBP1, PVR

Gene list: Alport syndrome
